Gene set: mesangiolysis
Species: Mus musculus (genes given as human orthologs)
Database: Harmonizome dataset MPO Gene-Phenotype Associations
Description: an injurious glomerular process that affects primarily the mesangium, starting with loosening and detachment of its matrix and progressing to dissolution/attenuation with degeneration of mesangial cells; mesangial cells may show only edema and vacuolization, or may undergo severe degeneration and necrosis (Mammalian Phenotype Ontology, MP_0011430)
Link: http://www.informatics.jax.org/searches/Phat.cgi?id=MP:0011430
Set type: phenotype
Association: gene-phenotype associations from phenotyping studies of knockout mice
Measurement: association by various assays depending on phenotype

Genes (9):
- LEP (leptin)
- CRIM1 (cysteine rich transmembrane BMP regulator 1)
- NOS3 (nitric oxide synthase 3)
- ITGA1 (integrin subunit alpha 1)
- NPHS2 (NPHS2 stomatin family member, podocin)
- BCL2 (BCL2 apoptosis regulator)
- KIRREL1 (kirre like nephrin family adhesion molecule 1)
- WT1 (WT1 transcription factor)
- APOE (apolipoprotein E)
